# US8598210, Table XV, 1

Organism: Homo sapiens
Source: Probes & Drugs

Targets (4):
- EGLN1 (egl-9 family hypoxia inducible factor 1): biochemical pActivity 5.55
- EGLN3 (egl-9 family hypoxia inducible factor 3): biochemical pActivity 4.67
- FLT1 (fms related receptor tyrosine kinase 1): biochemical pActivity 5.0
- VEGFA (vascular endothelial growth factor A): biochemical pActivity 5.0; cellular pActivity 5.0
